# SIB(WBbt:0005359)

Organism: Caenorhabditis elegans
Source: WormEnrichr library Anatomic Associations WormBase 2018
Set type: genes associated with an anatomical structure

Genes (22):
- ceh-24 (Homeobox protein ceh-24)
- glr-5 (GLutamate Receptor family (AMPA))
- coel-1 (Tubulin-specific chaperone cofactor E-like protein)
- unc-42 (Homeobox protein unc-42)
- vab-8 (Kinesin-like protein vab-8)
- inx-12 (Innexin-12)
- unc-36 (Voltage-dependent calcium channel unc-36)
- acr-15 (Acetylcholine receptor subunit alpha-type acr-15)
- unc-17 (Vesicular acetylcholine transporter unc-17)
- fax-1 (Nuclear hormone receptor family member fax-1)
- unc-9 (Innexin;Innexin unc-9)
- acr-16 (Acetylcholine receptor subunit alpha-type acr-16)
- hlh-16 (BHLH domain-containing protein)
- ceh-17 (Homeobox protein ceh-17)
- inx-9 (Innexin)
- tmc-1 (Transmembrane channel-like protein 1)
- dop-2 (Dopamine receptor 2)
- grk-2 (G protein-coupled receptor kinase 2)
- cho-1 (High-affinity choline transporter 1)
- unc-7 (Innexin;Innexin unc-7)
- rig-6 (Contactin rig-6)
- syg-1 (Ig-like domain-containing protein;Synaptogenesis protein syg-1)
